# regulation of actin cytoskeleton organization

Organism: Homo sapiens
Source: Harmonizome dataset GO Biological Process Annotations 2025
Set type: biological process
Association: gene-biological process associations from curated gene annotations
Measurement: association by literature curation

Any process that modulates the frequency, rate or extent of the formation, arrangement of constituent parts, or disassembly of cytoskeletal structures comprising actin filaments and their associated proteins. (Gene Ontology, GO_0032956)

Genes (105):
ABL1, ABL2, ARAP1, ARAP2, ARAP3, ARHGAP17, ARHGAP18, ARHGAP35, ARHGAP44, ARHGEF15, ARHGEF16, ARHGEF19, ARHGEF26, ARHGEF5, ARHGEF7, BAIAP2, BAIAP2L1, BCAS3, BST2, C1D, C9orf72, CAPN10, CCDC88A, CDC42, CDK10,
CELSR1, CLASP2, CORO1A, CORO2B, CRK, CSF1R, CSF3, DAAM2, DAPK3, DHDDS, DMTN, DVL2, DVL3, EFNA5, EPHA3, EPHA5, EPS8, ESAM, EZR, F11R, FAM107A, FSCN1, FZD10, GPM6B, GRHL3,
HAX1, HCK, HIP1R, HRAS, INPPL1, IQGAP2, LOC107987545, MLST8, MTOR, MYO3A, MYO3B, NAA20, NCOA3, NEB, NEDD9, NGEF, ODAM, OR2A4, PDGFA, PDGFRA, PDGFRB, PEAK3, PGAP1, PIK3CA, PKN1,
PRKCD, PTK2B, RAC2, RALA, RAPGEF3, RHOA, RHOBTB1, RHOBTB2, RHOC, RHOF, RHOG, RHOQ, RICTOR, RNASE1, RND1, RND2, RND3, ROCK1, ROCK2, SH3BP1, SIGLEC15, SLC48A1, SLC4A2, SMIM22, TAOK1,
TAOK2, TESK1, TRPM2, TWF2, XIRP2

Link: http://amigo.geneontology.org/amigo/term/GO:0032956
